microRNA set: RP11-161H23.5
Species: Homo sapiens
Database: miEAA, NPInter precursor

microRNAs (4):
- hsa-mir-222
- hsa-mir-216b
- hsa-mir-661
- hsa-mir-4730
